Organism: Homo sapiens
Source: DrugCentral

Targets (13):
- MAPK3 (mitogen-activated protein kinase 3): pIC50 5.39; kinase
- PDE5A (phosphodiesterase 5A): pIC50 5.33; enzyme
- CA1 (carbonic anhydrase 1): pKi 4.12; enzyme
- MAPK1 (mitogen-activated protein kinase 1): pIC50 6.73; kinase
- FYN (FYN proto-oncogene, Src family tyrosine kinase): pIC50 7.66; kinase
- CYP2C9 (cytochrome P450 family 2 subfamily C member 9): pIC50 5.34; enzyme
- MAPK14 (mitogen-activated protein kinase 14): pIC50 6.43; kinase
- CYP1A2 (cytochrome P450 family 1 subfamily A member 2): pIC50 6.04; enzyme
- TBXAS1 (thromboxane A synthase 1): pIC50 6.49; enzyme
- HMGCR (3-hydroxy-3-methylglutaryl-CoA reductase): pIC50 5.5; enzyme
- CA6 (carbonic anhydrase 6): pKi 4.75; enzyme
- LCK (LCK proto-oncogene, Src family tyrosine kinase): pIC50 7.1; kinase
- CA2 (carbonic anhydrase 2): pKi 4.48; enzyme

Compound: tannic acid
